# hsa-miR-4789-5p

Organism: Homo sapiens
Source: Harmonizome dataset TargetScan Predicted Conserved microRNA Targets
Set type: microRNA
Association: target gene-microRNA associations predicted using conserved miRNA seed sequences
Measurement: association by computational motif search

Genes (767):
PPFIA2 TXLNG HERC1 UBTD2 CACHD1 PUM1 TMPRSS12 SEC24A UBE2B MEF2D TAF4B CALN1 UBE2H ATP6V1A DGKD DENND4A SNX30 BICRA ARHGEF10L BTBD3 COL1A1 RICTOR FAM43A ATP2B3 PI4KA
PDE4DIP FOXN2 EN2 RBFOX2 VKORC1L1 BBX PKP1 ZFTA SLC6A6 SMAD7 SEH1L SLC30A5 TASP1 ARFGAP3 UBR1 MORF4L1 DAGLA TASOR PTGER4 PHF13 DNAJA2 PDS5A DCUN1D4 U2SURP SRSF7
LEMD3 NTS PPP1R15B KCNH5 EIF5B IGF1R ADGRB3 DIRAS2 SNRK LIN7A ZNF250 TRHDE MMP11 RC3H1 EIF4ENIF1 KLHL2 OXTR FAM219A CFL1 TIMM10 PITX2 HHEX RPE PAIP1 WDFY3
RNF44 PLAG1 ERLEC1 RAI1 UBAP2L GPR22 HMCN1 CSRNP3 CASZ1 PDCD6IP HEXIM1 LRRC55 LRRN1 SLC7A14 PTPRA PNRC1 PTPN9 BEND7 DCAF16 DMRTA2 ARID1B GOLPH3 PMEPA1 FNDC3B PLEKHA5
CADPS2 COG3 RNF138 MON2 CHAF1A COL25A1 TOPBP1 USP1 TSHZ1 ZSWIM6 TBC1D12 ZNF711 ARHGEF7 SLC71A1 EDA PAPPA CLCN6 RNF220 FSTL5 NR2C2 RHOB GRB2 KITLG PITPNB DCAF10
DENR SRSF5 ARHGAP24 ABCD3 ARHGAP42 PCDH18 RAB6B CDC73 ARHGEF11 RBM5 IREB2 ZZZ3 HOXD3 TAL1 LIPG CNOT2 UBTF FGFR1 STARD13 CMTM6 FAM107B NKX2-1 PCSK2 EXTL3 GLDC
MOB4 NOVA1 COMMD8 HSPE1-MOB4 TANC2 NFAT5 TPRA1 PIP4P1 MRPL22 RBFOX1 SLC15A5 PRSS22 CHP1 SETDB2 RAPH1 TCF7L2 DENND4C ME2 SYNJ1 MTUS2 DBX2 ELMO2 HMGXB4 NHS MXD1
CHIC1 CGGBP1 RRAS2 NOG H1-0 RAB14 GABRB3 CAMSAP2 ASCL1 NDST1 PIK3C2A NTRK3 RNF214 JAZF1 MID2 TRIM52 ADAM9 DCAF5 TENT4B DYRK2 SPEN BMF UBE2E3 PSMD12 THBS2
SESTD1 MEX3D TADA1 FOXG1 EPHA5 FHIP2A ABI2 CSNK2A1 JAG1 RNMT CDKN1B ZNF532 PABIR2 SAP30L MTF2 NRP1 SRGAP3 ARNT2 ZNF793 TAOK3 RAB11FIP3 ZIC4 BMPR1B SP2 RAP1B
ZNF287 BARHL1 DMTN GLIS1 COL4A5 PAK2 CNGB3 PUM2 FAXC RLIM SYT1 USP9X SATB2 PLCB4 ARL5A ISL1 TMEM87A PTK2B CHUK TSHZ3 RAP1A LRCH4 PTPN1 TGFB2 XYLT1
MYADM WWC2 PGM2L1 ARID4B TMCC1 SPATA2 LYPD6 EGFLAM SMAD6 LRRFIP2 UNK MECOM ADNP EBF3 PGRMC2 LARP1 LDLRAD3 TTC7A NR3C1 IKZF2 UBE2D2 ACVR1 FGFR3 SSBP2 MBNL1
FCHSD2 EPN2 ARFGEF2 ANK3 NRF1 NEXMIF AAK1 GRAMD4 KSR2 ADAMTS15 KIF21B MYRF SS18L1 CASK HCN4 ASB7 NAA20 SYNGR1 FOXF2 FGFR2 CASP8AP2 MAP2K1 FBXO34 CCN2 LRP6
SPIN1 RERG TVP23C DYRK1A DNAJC5 SGCD CLSTN1 CTDSP1 ADRA2A LRP1B LSAMP PURA SCD5 CUL5 PCM1 GSE1 DCP2 TLE1 DEK ZEB1 SLC8A1 TCERG1L CUX2 APPL1 EPHB4
ELOVL2 DKK2 SUN2 DNALI1 DICER1 GOLPH3L EGR2 DCUN1D5 GALNT7 MMAB FBN1 KIF3A BRPF3 GNG12 BASP1 RAB11A HOOK3 FOXF1 MCU CDC14B VCL GRK5 MAP2K4 LYSMD3 KDM6A
PLPP3 SMCHD1 ST8SIA3 IQCJ-SCHIP1 LCOR TET3 ITPKB SCHIP1 HOXA10 SMAD4 NRP2 MOSMO SMO CRACD MAGT1 GUCY1B1 CLDN1 BRD3 TMEM94 WWP2 IER5 KIN CPNE2 SPCS2 CTLA4
CSMD2 UNC119B DLGAP4 TGFB3 PTPRB WNT5B ILRUN DIP2B USP32 EGLN1 SOCS6 SETD7 CBFA2T2 OTX2 HIPK2 KDM7A DKK3 INSM1 NLGN4Y EEA1 NLGN4X CTU2 SPRY1 KPNA1 PPP4R2
CRISPLD1 CS IL1RAP PRR12 CFTR REV3L EFNB1 NRIP1 HYCC2 MTF1 NPR3 BRF2 TGFBR1 C2orf69 STK40 MAPK6 AXIN2 UBE3C EIF2S1 BHLHE40 CTTNBP2NL GCA UBE2O NUDT21 KLF12
GPM6B TAOK1 ATXN3 IRF2BP2 CRTC3 SMARCA4 MEF2C ARHGEF33 PHIP CWC22 ADCY2 TAMALIN MRTFA FOXO1 RPS6KB1 MPZL1 ATRN KHDRBS2 RBPMS YY1 ARHGEF3 TNFRSF11B MYT1L RIMS1 MBNL2
PI15 INO80 DSTYK USP6 NPNT ZMYM6 MLLT10 SEPTIN9 BCL2 FHIP1B PDE10A PDCD10 GSK3B NASP ITGA6 CCAR1 PHACTR2 SHB PPP6R3 ACSL3 HMGCR DLX2 EDNRA XPO1 TMEM196
MARK1 FBXO33 GABRB2 ASAP2 EMP2 MAP3K20 PARD6B CNR1 DVL2 ZFY EREG ARHGAP20 PTCH1 FBXO32 KIF5C SMAD2 ZMIZ1 ARL3 LRRC7 TEAD1 C11orf58 SOCS7 GTF2I SOX9 ARID1A
HNRNPD CTNNB1 PPP1R2 ALX4 UBN1 UQCRB PLEKHM3 RAPGEFL1 RNF216 RFX1 CLASP2 NXT2 JAG2 PJA2 RRP15 SLC35F1 BDNF MED13 RUVBL2 SPRED1 SLC18A2 NACC2 DMTF1 MEF2A PLEKHA6
LRRC10 EIF4A2 KIF21A SORCS1 MEX3B PTMS SFPQ ARL1 E2F6 RAB2A C1orf216 LRP8 LGI2 NABP1 ZFAND3 PHAF1 SENP6 CRAMP1 SATB1 FSCN1 USF3 PFKFB3 EFNB2 TMEM33 STRN4
PHYHIPL CTNND2 GULP1 NCKAP1 RBPJ TCF3 SECISBP2L DPP6 ANK1 UBQLN2 ZYG11B HNRNPA1 PRDM2 BMP3 XPR1 ARAP2 TGFBR3 FAM199X ST8SIA4 BTG1 DGKI IRS2 FOSB ACAP2 EVI2A
GLG1 USP25 XIAP COG5 BMPER HNRNPA2B1 TP63 PPP1R3F DENND5B ZNF292 GOLGA1 SLC23A2 MLLT6 BTBD1 RNF144A KCTD12 ZMYM2 AFF3 DMXL2 POU3F1 RCOR1 HOXC6 AFTPH GPCPD1 SYN2
CDS2 PPM1D BAZ1B RAB7A RHBDD2 KIAA1217 FBXL5 CPEB3 CNBP PHC3 DCAF7 PRICKLE1 NDFIP1 SNX9 ELK4 RAPGEF5 MEAF6 PANK1 GPR158 PGGT1B ANP32A COPS2 LRRC32 EGR3 NETO1
SLC2A1 LMX1A INO80D ZC3H7B DDX6 NEUROG2 SHANK2 SAMD4A BMPR2 SLC12A6 GATA3 NBEA PDCL PRKD3 ZDHHC20 AMFR SMARCAD1 BACH2 TAFA2 MAGI1 FGF7 CSNK1G1 MAPK1 WAC SLC39A9
WNK1 SCAI YTHDC1 PTPRD XPO7 MICOS10 FXR1 SPTBN1 JPH3 SMARCA5 LRP1 CCSER1 STXBP1 CPEB2 CCNY BSN HDAC4 LIN54 TRIB1 ATP2B2 GIGYF2 KLF3 ZIC1 MARCHF6 MAP1B
ARHGAP39 CCNT2 IPO7 CXADR MTMR6 IQSEC1 GRIK3 NTN4 E2F3 ZNF362 GRSF1 TOX MARCKS FLI1 ASIC2 EML6 RBM27 AKAP6 ELAVL3 KMT2D PPP1R9A PPM1A FRS2 UBXN7 RYBP
ACVR1B COL19A1 QTMAN SYNCRIP STK38L NUFIP2 HNRNPU ADAMTS5 CPD ZNF518A SLCO3A1 KLF6 CELF2 MATR3 ONECUT2 NFIB ASXL1 GID8 KIAA1549L RBM33 SPAST PDE7B PITPNM2 TIMP3 SLC8A2
KBTBD6 CLSPN FAM120C TNRC6A TRAPPC10 DGKG WAPL SLC1A2 PPP3CA GPR180 GDF11 PDE4D ZFHX4 SLC5A3 ZFX TFRC ZBTB38 NUDT4 LGALS8 UNC5C CUX1 NUCKS1 RBMS3 CNOT6L ASIC1
POU2F1 CDK6 RORA SETD1B SBNO1 LRRC58 EEIG1 CREB1 THRB LARP4B MGAT3 MEX3A TSPAN14 ARHGAP5 FAR1 BCL11B BCLAF1

Link: http://www.targetscan.org/cgi-bin/targetscan/vert_70/targetscan.cgi?mirg=hsa-miR-4789-5p
